Organism: Homo sapiens
Source: Enrichr library Rummagene transcription factors
Set type: gene sets mined from supplementary tables of open-access papers
Resource: https://rummagene.com/

Genes (471):
DTNA, NCF2, IL33R, OPHN1, CEBPA, ST3GAL4, SORT1, SDSL, ITGA9, HOXA5, PLXNC1, RDH10, ZDHHC14, FGD2, ZNF185, NINJ2, PLBD2, NKG7, TLCD5, NBEA, HOXB5, DEPDC7, AIF1, TMEM74B, RHPN1,
ARHGAP10, RASSF8, MEIS1, SSX2IP, SOX15, ADRA2A, STAP1, LAMC3, HPGDS, MRAP2, SLCO4A1, SLC36A1, RECK, SLC18A2, RGS10, KLHL30, RNASE6, PLXDC2, PRR9, ABTB3, TM6SF1, NHSL2, CYTH3, SH2D3C, CUEDC1,
RIOX2, STK32B, SRSF12, ERMP1, TNFRSF21, HOMER2, ARID5B, CDK17, NTNG2, DOCK6, SLA, CNKSR2, BAIAP3, COL9A3, SERPINE2, TUBB4A, CAMK1, SIGLEC6, CFAP20DC, LPAR5, ARHGEF11, TMEM8B, VSIR, NRP2, DLL3,
GBGT1, AOAH, MGAT3, FOXA1, CD300A, PARVG, ABCA2, CRIM1, ITGB4, ME1, ADRB1, CCND1, ST8SIA6, PCSK6, HOXA7, ETV2, KCNH8, ALDH2, NCALD, KHK, LOX, RWDD2A, NTN1, CUBN, MEGF10,
VWA5B2, CRYBG3, CBX6, CATSPER1, PLCG1, DUSP15, KCNQ1, IFITM3, ADGRG5, PRDM16, PDZD7, PCNX2, CD40, THSD7A, FGR, SLC15A3, ITGAL, NKX2-3, RCBTB1, ITPKA, HOXA10, LPAR1, B4GALNT4, LCP1, IGDCC4,
DTX1, PURA, PSD3, CORO6, MPL, SMPD3, IL31RA, RGS14, FUT7, TTC28, NACC2, KIRREL1, RUNX1T1, SERPINF1, PIK3R2, CREG2, KLRG2, RPS6KA1, CACNA1H, PTAFR, NACAD, CSTA, TNS3, JUP, RET,
PAX5, IFITM1, TNFRSF11A, PARD3B, TBX4, HSBP1L1, CYTH4, SYNJ2, LST1, CLNK, SCN1B, ILDR2, TRH, ZFPM2, HOXB4, ZNF334, CD226, CLEC2L, HSH2D, GSDMD, RBM47, CD82, LAMA5, GPR153, LAT2,
PSTPIP1, FCER1G, LRP11, BAALC, FSD1L, LMO4, LGALS2, CCNJL, ASCL2, TWSG1, ZNF704, TSPAN2, GRK5, ETS2, TSPAN15, CAPRIN2, DCHS1, CCL28, VLDLR, BEND6, APOBR, ZNF184, CYP7B1, DPEP2, WDFY4,
POU4F1, SLC1A4, CD33, LHFPL6, PALM, TMEM184A, SPATC1, DPYSL3, CHN2, PTGDR2, S100A6, HOXA4, EBF1, FERMT2, CYBB, CELSR1, CPNE3, KLHL26, NEURL1B, SLC5A10, AP5B1, KIAA0513, TSPAN32, GALR2, DERL3,
SH3BP2, CBFA2T3, PLEKHA8, WIPF3, KCNIP3, ZNF366, MACROD2, PXDN, SLC48A1, ADGRE1, GSDME, NEGR1, PPM1M, NCF1C, MED12L, LMBR1L, ITGAM, SASH3, KCTD7, CD248, HOXB2, SCML2, DBN1, MREG, CDKN2D,
ARHGEF10L, RMND5B, ZNF821, IL17RA, DHRS11, CACNA2D2, JHY, CTXN1, MANSC1, SLC16A1, CPNE7, LTB4R, CYP4V2, ENDOD1, SECISBP2L, RANBP2, ATP1B1, AFAP1L1, PLEKHA8P1, FGFR1, ARHGAP22, VEGFA, PGPEP1L, TBXA2R, HOXA6,
GPM6B, SPINK2, DYTN, HSPG2, EBF4, DIP2C, EXTL3, TPCN1, LINGO3, PRKCZ, EPB41L5, LSP1, FUT1, TOP1MT, CST3, FIBCD1, SIRPB1, LRATD2, VASN, ABO, SLC46A3, NCF1B, RFLNB, LARGE2, CTSD,
ABCA7, GLIPR2, CDH23, NEU1, RFX8, CD72, TGFBI, ATXN1, SHD, NCF1, CD84, GPR27, HOXA11, LITAF, DUSP7, MAP7, DEGS2, NBL1, DIPK1B, NIPA1, REPIN1, REEP2, LGALS1, ITGB2, CA4,
PGM2L1, EFHC2, PEAR1, VIM, SPNS3, HSD3B7, SCPEP1, VOPP1, BCL9, CD1D, IQSEC2, KCTD12, ADAMTSL4, GPR183, PELI2, PTGIR, PLD4, MICOS10-NBL1, SNX10, SRXN1, TTLL9, TNNI2, CKB, MFAP2, SELPLG,
CSRP2, NFE2, FOXO1, SELL, CDKN2A, GPT2, NUP210, CARMIL1, HOXB3, SLC25A1, DMXL2, CAV1, TPST2, KCNC3, LFNG, ADRB2, SIRPG, ZNF235, NFIL3, SKI, ANO7, RPH3AL, RAP1GAP2, SULF2, LRP1,
AHCTF1, CYYR1, PTGFRN, SUCLG2, RXRA, ALCAM, ADAMTS7, DIRAS1, HOXA2, SPON2, AK5, SLC44A1, EMILIN1, SSC5D, IL6ST, SECTM1, NIBAN2, TSPAN7, DRC10, CLEC4A, FGFRL1, SH3GLB2, OSBPL3, PHLDB3, MAFB,
RAB39A, ARHGAP21, SHE, ASIC1, BCL6B, SEL1L3, TMEM229B, ASGR2, SBK2, NUMBL, GUCY2D, TET1, DLK1, ADGRD1, WDR48, TGFB1I1, CORO2A, EIF4E3, SYT5, RCBTB2, PIK3IP1, KRT8, SH3TC2, CD86, PGAM5,
GPR135, NT5DC3, NECTIN1, TAMALIN, ABCC3, GRN, MIXL1, EPB41L2, KALRN, BMPR2, HOPX, CMTM4, CHST3, JAML, SNTB1, MMP28, QPCT, LY86, ESAM, TC2N, ADCY7, IL11, JAG1, CAPG, MAN1A1,
SLCO4C1, DNAH14, STAB1, SPTBN1, NIPAL2, SGPP1, CPA6, ITGB7, DNAH8, CAT, ISG20, GPR137C, PODXL2, GALNTL6, NRCAM, CERS4, SLCO5A1, HIP1, ADARB1, SLC2A7, GLIS3

Gene set: PMC4580636-pone.0138782.s005.xls-Sheet1-Table S3 List Of Genes With RUNX1 Binding Sites In Each Cytogenetic Group RUNX1
Study: PMC4580636
